PE(20:5(5Z,8Z,11Z,14Z,17Z)/20:5(5Z,8Z,11Z,14Z,17Z))
Homo sapiens, Harmonizome dataset HMDB Metabolites of Enzymes

Link: http://www.hmdb.ca/metabolites/HMDB09467
Set type: metabolite
Association: protein-metabolite associations by manual literature curation
Measurement: association by literature curation

Genes (42):
ATP8A2 PLA2G4B ATP11A PLA2G3 PLA2G10 PLD4 PEMT PISD ATP8B1 PLA2G1B ATP11B PLA2G6 SELENOI PLSCR1 PLD3 PLTP ATP11C ABHD4 PLA2G12B PLD1 NAPEPLD ATP10A PLA2G4A ATP10B PLSCR5
PLA2G5 PLSCR2 PLSCR3 PLA2G2E ATP8B2 PEBP1 ATP8B3 ATP8A1 ATP10D PLSCR4 ATP8B4 PLA2G2D PLA2G2F ATP9A PEBP4 PLD2 CEPT1
